Organism: Nakaseomyces glabratus CBS 138
Source: Gene Ontology annotations
Aspect: cellular component
Evidence codes: IEA electronic annotation

Genes annotated directly: part of, IEA (5):
- CAGL0C02497g
- CAGL0D02150g
- CAGL0L04350g
- CAGL0M04631g
- SMD2 (mRNA splicing protein SMD2)

GO term: U2 snRNP
A ribonucleoprotein complex that contains small nuclear RNA U2, a heptameric ring of Sm proteins, as well as several proteins that are unique to the U2 snRNP, most of which remain associated with the U2 snRNA both while the U2 snRNP is free or assembled into a series of spliceosomal complexes.
Identifier: GO:0005686
Synonyms: snRNP U2
Parent terms: is a spliceosomal snRNP complex
